Organism: Caenorhabditis elegans
Source: Gene Ontology annotations
Aspect: biological process
Evidence codes: IBA biological aspect of ancestor; IEA electronic annotation

Genes annotated directly (2):
- glp-4 (Valine--tRNA ligase): involved in, IEA; IBA
- vars-1 (valine--tRNA ligase): involved in, IEA; IBA

GO term: valyl-tRNA aminoacylation
The process of coupling valine to valyl-tRNA, catalyzed by valyl-tRNA synthetase. The valyl-tRNA synthetase is a class-I synthetase. The activated amino acid is transferred to the 2'-OH group of a valine-accetping tRNA. The 2'-O-aminoacyl-tRNA will ultimately migrate to the 3' position via transesterification.
Identifier: GO:0006438
Parent terms: is a tRNA aminoacylation for protein translation
